Organism: Homo sapiens
Source: Enrichr library Azimuth 2023
Set type: marker genes of a cell type
Resource: https://azimuth.hubmapconsortium.org/

Genes (9):
- CD8B (CD8 subunit beta)
- RPL34 (ribosomal protein L34)
- CD3G (CD3 gamma subunit of T-cell receptor complex)
- CD8A (CD8 subunit alpha)
- GZMH (granzyme H)
- GZMA (granzyme A)
- RPS27 (ribosomal protein S27)
- NKG7 (natural killer cell granule protein 7)
- CD3D (CD3 delta subunit of T-cell receptor complex)

Set: Lung v1-L1-CD8 T
